Organism: Dictyostelium discoideum
Source: Gene Ontology annotations
Aspect: molecular function
Evidence codes: IEA electronic annotation

Genes annotated directly (1):
- DDB_G0284617 (hypothetical protein): enables, IEA

GO term: diphosphoinositol pentakisphosphate kinase activity
Catalysis of the reaction: ATP + diphospho-1D-myo-inositol-pentakisphosphate = ADP + bis(diphospho)-1D-myo-inositol-tetrakisphosphate. The isomeric configurations of the diphospho-1D-myo-inositol-pentakisphosphate (PP-IP5) and bis(diphospho)-1D-myo-inositol-tetrakisphosphate (bis-PP-IP4) are unknown.
Identifier: GO:0000829
Synonyms: inositol heptakisphosphate kinase activity; PP-IP5 kinase activity
Parent terms: is a phosphotransferase activity, phosphate group as acceptor; is a inositol phosphate kinase activity
Child terms with annotated genes: 5-diphosphoinositol pentakisphosphate 1-kinase activity (1)
